GO term: Arp2/3 complex binding
Species: Gallus gallus
Database: Gene Ontology annotations
Description: Binding to an Arp2/3 complex, a protein complex that contains two actin-related proteins, Arp2 and Arp3, and five novel proteins (ARPC1-5).
Identifier: GO:0071933
Parent terms: is a protein-containing complex binding
Aspect: molecular function
Evidence codes: IBA biological aspect of ancestor; IEA electronic annotation

Genes annotated directly (5):
- CORO1B (coronin 1B): enables, IEA
- GMFB (glia maturation factor beta): enables, IEA; IBA
- IQGAP2 (IQ motif containing GTPase activating protein 2): enables, IEA
- WDR63 (WD repeat domain 63): enables, IEA
- WHAMM (WAS protein homolog associated with actin, golgi membranes and microtubules): enables, IBA; IEA

Genes annotated directly: enables, IBA (5):
WASF2, NCKIPSD, JMY, WASF3, WASF3L
